# focal adhesion assembly (GO:0048041)

Organism: Mus musculus
Source: miEAA, GO Annotations indirect mature

microRNAs (108):
mmu-let-7b-5p, mmu-miR-10a-5p, mmu-miR-10b-5p, mmu-miR-1187, mmu-miR-1190, mmu-miR-1191b-3p, mmu-miR-1192, mmu-miR-1194, mmu-miR-1195, mmu-miR-1199-5p, mmu-miR-1224-5p, mmu-miR-124-3p, mmu-miR-125b-2-3p, mmu-miR-125b-5p, mmu-miR-126a-3p, mmu-miR-129-5p, mmu-miR-1298-5p, mmu-miR-130a-3p, mmu-miR-130b-3p, mmu-miR-136-5p, mmu-miR-139-5p, mmu-miR-141-3p, mmu-miR-149-5p, mmu-miR-151-5p, mmu-miR-155-5p,
mmu-miR-15a-5p, mmu-miR-15b-5p, mmu-miR-16-5p, mmu-miR-17-5p, mmu-miR-181a-5p, mmu-miR-185-5p, mmu-miR-186-5p, mmu-miR-1904, mmu-miR-1906, mmu-miR-1907, mmu-miR-1927, mmu-miR-1930-5p, mmu-miR-1936, mmu-miR-1958, mmu-miR-195a-5p, mmu-miR-1968-5p, mmu-miR-19b-3p, mmu-miR-204-5p, mmu-miR-210-3p, mmu-miR-214-3p, mmu-miR-223-3p, mmu-miR-224-5p, mmu-miR-297a-5p, mmu-miR-297b-5p, mmu-miR-297c-5p,
mmu-miR-298-5p, mmu-miR-301a-3p, mmu-miR-301b-3p, mmu-miR-3065-5p, mmu-miR-3074-2-3p, mmu-miR-3079-5p, mmu-miR-3082-5p, mmu-miR-3089-5p, mmu-miR-3098-3p, mmu-miR-3102-3p, mmu-miR-3103-3p, mmu-miR-3105-3p, mmu-miR-322-5p, mmu-miR-324-3p, mmu-miR-329-3p, mmu-miR-339-5p, mmu-miR-340-5p, mmu-miR-3473a, mmu-miR-34a-5p, mmu-miR-34b-3p, mmu-miR-362-3p, mmu-miR-362-5p, mmu-miR-377-3p, mmu-miR-429-3p, mmu-miR-449a-5p,
mmu-miR-466a-5p, mmu-miR-466d-5p, mmu-miR-466e-5p, mmu-miR-466f-3p, mmu-miR-466f-5p, mmu-miR-466i-3p, mmu-miR-466i-5p, mmu-miR-466k, mmu-miR-466l-5p, mmu-miR-466p-5p, mmu-miR-467f, mmu-miR-495-3p, mmu-miR-497a-5p, mmu-miR-503-5p, mmu-miR-5101, mmu-miR-5110, mmu-miR-5135, mmu-miR-546, mmu-miR-665-3p, mmu-miR-669f-3p, mmu-miR-697, mmu-miR-702-3p, mmu-miR-706, mmu-miR-709, mmu-miR-741-3p,
mmu-miR-759, mmu-miR-761, mmu-miR-7650-3p, mmu-miR-804, mmu-miR-876-5p, mmu-miR-882, mmu-miR-883a-5p, mmu-miR-9-5p
